KEGG_BIOSYNTHESIS_OF_UNSATURATED_FATTY_ACIDS
Homo sapiens, MSigDB 2026.2.Hs, KEGG legacy pathways

Biosynthesis of unsaturated fatty acids

Exact source: hsa01040

Members (22):
- HADHA (hydroxyacyl-CoA dehydrogenase trifunctional multienzyme complex subunit alpha)
- ACOT7 (acyl-CoA thioesterase 7)
- ELOVL5 (ELOVL fatty acid elongase 5)
- HACD1 (3-hydroxyacyl-CoA dehydratase 1)
- HSD17B12 (hydroxysteroid 17-beta dehydrogenase 12)
- PECR (peroxisomal trans-2-enoyl-CoA reductase)
- SCD5 (stearoyl-CoA desaturase 5)
- SCD (stearoyl-CoA desaturase)
- ACOT2 (acyl-CoA thioesterase 2)
- ACOX3 (acyl-CoA oxidase 3, pristanoyl)
- YOD1 (YOD1 deubiquitinase)
- ACOT1 (acyl-CoA thioesterase 1)
- FADS1 (fatty acid desaturase 1)
- TECR (trans-2,3-enoyl-CoA reductase)
- ELOVL2 (ELOVL fatty acid elongase 2)
- ACOX1 (acyl-CoA oxidase 1)
- FADS2 (fatty acid desaturase 2)
- HACD2 (3-hydroxyacyl-CoA dehydratase 2)
- ELOVL6 (ELOVL fatty acid elongase 6)
- ACAA1 (acetyl-CoA acyltransferase 1)
- ACOT4 (acyl-CoA thioesterase 4)
- BAAT (bile acid-CoA:amino acid N-acyltransferase)
